# sensillum campaniformium

Organism: Drosophila melanogaster
Source: FlyBase phenotype annotations (phenotypic class, or the anatomical structure affected)

Genes whose perturbation gives this phenotype (3):
- deg (degarni): deg<L12> PMID:1627479
- ed (echinoid): ed<1X5> (supernumerary, somatic clone) PMID:15809032
- pad (poils au dos): pad<1> (supernumerary) PMID:16216235
